# Echocardiography

Organism: Homo sapiens
Source: Harmonizome dataset dbGAP Gene-Trait Associations
Set type: trait
Association: gene-trait associations curated from genetic association studies
Measurement: genetic association by data aggregation from genome-wide association and other genetic association studies

Genes (273):
PDE4B STYK1 TRPC5 PSEN2 HS6ST3 ANKRD7 TTF2 MPP7 PPP1R9A HIRA DNAH9 CNTN4 JPH1 GPD2 FAM135B ARHGEF38 ANKRD44 ANKRD2 CNTNAP2 IL1RAPL1 PLXNA4 ABHD17C COL12A1 MYRIP SYTL4
G2E3 CHRNA5 ALDH1L1 ZNF780B SORCS1 LRP11 TMEM163 DAB2 DMGDH GRM7 FMN2 EGFLAM CTNNA3 SLC2A13 LAMA2 INPP4B LIMA1 SIPA1L2 ATXN7 SLC24A3 SLIT2 DLGAP1 ZNF492 TNRC6B GRM1
KAZN CTIF GPC5 ZNF385D AFTPH PTPRK SCHIP1 OR1C1 LHFPL1 CCDC171 C1orf94 C4orf36 CCDC91 NOL4 RNF19A MAGI2 CACNB2 PART1 HIBADH NTRK2 CENPP TENM1 WDR7 B3GLCT CADPS
CSMD1 TBC1D32 FAP OR4D10 UPRT LDAH GBF1 EFNA5 PAPPA ADD1 NEGR1 OXCT1 LMO3 TANC1 RASSF8 VAT1L CHD7 LRGUK RGS12 RAP1A CHST9 SYT14 ROR2 XKR4 MEOX2
SRPX2 BCAS1 C14orf39 PIK3C2B MID1 NIBAN1 TRPM3 CLEC12A KIAA1958 JAZF1 CPNE4 EREG ARHGAP44 ESRRG ERBB4 BCL2 SH3GL2 ZMYND11 NRG3 MAPK6 NHSL1 CNTN6 SLC31A2 SLC10A1 CYP2C19
EIF4E2 EIF4ENIF1 PXDNL ZNF569 ITGA6 PTPN3 CPM TRPC4 KCNB2 POLR3G ATF2 BRINP3 CACNA2D4 CSNK2A2 CFAP44 EYS CACNA1E GLIS1 SNCAIP SLC35F3 JAKMIP3 FSTL5 HK2 PDE4D SEMA3C
DAPK1 HSPA8 KCNIP4 GUCY1B2 SIX6 MACROD2 TMEM131L ADARB2 GALNT13 CACNA2D1 PTPRT ACBD6 SCFD1 EPHA5 PTPRD ETV6 AGPS KIF26B RFC1 ATF6 CLYBL KCNH5 AIG1 MMP16 CYP2C18
CYP2C9 ANKH DOK6 CCDC50 LUZP2 GABRB2 HIVEP3 ASTN1 GJA5 TMEM132B RALYL HMOX2 COX10 CNIH3 SLC1A2 GLRA2 ACSBG2 PLXDC2 ARHGAP24 ABCB11 SYNE1 OTUD7A TMEM71 EPHA7 RTN4IP1
PDE10A SHC4 GABRB1 MYT1L EDIL3 MTR CNTN1 ADGRG2 GMDS GAREM1 ABLIM3 HECTD2 ATP10B RNF111 DSCAM LMTK2 JKAMP GPHN PRKCE SGCZ SNX16 MDH1B ARPP21 DLG2 CACNG4
DGKB KLF12 MTMR2 DNASE1L3 MSH3 MGAT4C ITGA4 KIAA1328 IKZF2 GRIK2 PNLIPRP2 PID1 STK31 C3 GALNT14 IL18RAP GRIN3A ATP5MC3 WASHC4 RBFOX1 CLVS1 SLC1A7 SLC39A9 ERH CDH6
BRIP1 LMBRD1 VSTM4 AOAH SMCO2 SPATS2L CRNN CADPS2 CHRM3 PCYT1B RPRD2 SLCO5A1 UTRN ITPRID1 GPC6 NTF3 ACSBG1 LDB2 IL18R1 PKN2 HLA-DPA2 GALM RAB3B
